ADH7 (Saccharomyces cerevisiae): relations recorded in curated interaction databases

ADH7 interacts with NAB2 (BioGRID) [PMID 19840948]; OLA1 (IntAct) [PMID 16554755]; SNF8 (IntAct) [PMID 16554755]; SSA1 (BioGRID) [PMID 22940862]; VPS25 (IntAct) [PMID 16554755]; VPS36 (IntAct) [PMID 16554755].